# regulation of cellular response to osmotic stress (GO:0106049)

Organism: Homo sapiens
Source: miEAA, GO Annotations indirect mature

microRNAs (2):
hsa-miR-7-5p, hsa-miR-877-3p
